Gene list: itga6
Species: Homo sapiens
Database: Harmonizome dataset GeneRIF Biological Term Annotations
Description: integrin, alpha 6. The ITGA6 protein product is the integrin alpha chain alpha 6. Integrins are integral cell-surface proteins composed of an alpha chain and a beta chain. A given chain may combine with multiple partners resulting in different integrins. For example, alpha 6 may combine with beta 4 in the integrin referred to as TSP180, or with beta 1 in the integrin VLA-6. Integrins are known to participate in cell adhesion as well as cell-surface mediated signalling. Two transcript variants encoding different isoforms have been found for this gene. [provided by RefSeq, Jul 2008] (NCBI Entrez Gene Database, 3655)
Set type: biological term
Association: gene-biological term associations from literature-supported statements describing functions of genes
Measurement: association by literature curation

Genes (7):
ITGA2, ITGA6, ITGAL, ITGB1, MECOM, PHLDA1, PIK3R3
